Organism: Danio rerio
Source: singleCellBase
Tissue: Pineal Gland

Markers, PMID 31178320 (1):
elavl4

Cell type: Neural cells, Pineal Gland
Subtypes: Neurons
Papers: Agouti-Related Protein 2 Is a New Player in the Teleost Stress Response System
